developmental and epileptic encephalopathy 105
Xenopus laevis, Alliance of Genome Resources disease annotations

A developmental and epileptic encephalopathy characterized by onset of seizures and pituitary insufficiency in the first weeks or months of life with profoundly impaired development that has material basis in homozygous or compound heterozygous mutation in the HID1 gene on chromosome 17q25.

Identifier: DOID:0070391
Synonyms: DEE105; Developmental and Epileptic Encephalopathy 105 with Hypopituitarism; early infantile epileptic encephalopathy 105
Parent terms: is a autosomal recessive disease; is a developmental and epileptic encephalopathy; is a hypopituitarism
Evidence codes: IEA electronic annotation

Associated genes (2):
- hid1.S (HID1 domain containing S homeolog): implicated via orthology, IEA based on HID1 (Hsa)
- hid1.L (HID1 domain containing L homeolog): implicated via orthology, IEA based on HID1 (Hsa)
